tRNA-uridine 2-sulfurtransferase activity
Homo sapiens, Gene Ontology annotations

Catalysis of the reaction: AH2 + ATP + S-sulfanyl-L-cysteinyl-[protein] + uridine(34) in tRNA = 2-thiouridine(34) in tRNA + A + AMP + diphosphate + H+ + L-cysteinyl-[protein].

Identifier: GO:0103016
Parent terms: is a sulfurtransferase activity; is a catalytic activity, acting on a tRNA
Aspect: molecular function
Evidence codes: IDA direct assay

Complexes and other annotated entities (1):
- ALKBH8 (alkB homolog 8, tRNA methyltransferase): enables, IDA PMID:20123966
